ITGA9
Homo sapiens, Enrichr library BioPlex 2017

Set type: proteins that physically interact with the named protein or belong to its complex
Resource: http://bioplex.hms.harvard.edu/

Genes (15):
- IGKC (immunoglobulin kappa constant)
- LCN2 (lipocalin 2)
- SERPINB4 (serpin family B member 4)
- TUBA4A (tubulin alpha 4a)
- ALDH1A3 (aldehyde dehydrogenase 1 family member A3)
- PCYOX1L (prenylcysteine oxidase 1 like)
- IVL (involucrin)
- HSPA5 (heat shock protein family A (Hsp70) member 5)
- IGLL5 (immunoglobulin lambda like polypeptide 5)
- KLK10 (kallikrein related peptidase 10)
- CALML5 (calmodulin like 5)
- SPRR1B (small proline rich protein 1B)
- EVPL (envoplakin)
- ITGB1 (integrin subunit beta 1)
- SMOC1 (SPARC related modular calcium binding 1)
